Transcription factor: ZNF425 (zinc finger protein 425)
Species: Homo sapiens
Database: ChEA3, ARCHS4 co-expression library
Content: the 300 genes whose expression follows the factor's most closely across public RNA-seq samples

Co-expressed genes (300):
DEFB119, PIGPP4, TCF23, ZNF781, FAM236A, ZBTB8B, CCDC122, OR7D2, FAM221A, OTUD7B, PDCD6IPP2, RILPL1, PDZD7, DMBT1L1, SPATA6L, KIR3DX1, OLA1P3, NPFFR1, AP4S1, HCAR1, PCDHA4, ASCL4, TMEM266, ADGRD2, DYNAP,
EPPIN, BCAS4, ZNF713, FOXL2NB, FAM227A, LRRC74B, PKD1L2, CA5A, ZNF793, GALR1, PPP5D1P, TMEM105, ASB18, TMC2, MORN3, ZNF716, CDKL5, ZNF774, KCTD19, LINC02210, OVCH1, CATSPERG, ZNF382, ZBTB8A, LINC00933,
HYKK, RNFT2, CFAP221, TRIM73, EFCAB6, ATP1A4, ZNF99, ASPA, FER1L5, KIF6, GTF2IRD2, SLC9A4, CFAP92, ATXN7L3, CYP27C1, GLIPR1L2, RPL21P122, HTN3, CFAP69, PCDHGA8, U2AF2, IZUMO2, NXNL2, IFT22, KCNV1,
F2RL3, TSLIG3C, HTN1, ISY1-RAB43, STPG1, KCNJ14, MINK1, MOGS, TMEM213, PCDHB1, CABP4, NR1I3, ZDHHC15, ZNF665, LRRC57, EFCAB3, ZNF556, POLN, ZNF674, HNRNPL, ZNF969P, IL37, CCDC169, ZNF37BP, SZRD1,
NUCB1, UPF1, GANAB, AMD1P4, BLTP2, PDE4C, TSPAN10, RPL7P40, PPP1R9B, ZNF626, LHFPL5, CYP46A1, WTIP, TPH2, BAG6, PODNL1, PCDHGA6, RHBG, TLCD2, APH1A, ACOXL, ZNF26, ACBD7, GSTO2, MRPS17P1,
NCMAP, ZNF829, CATIP, TAS2R4, PRR19, FGD6, MOGAT3, TCTN2, SFXN2, MYH9, ZNF506, CCDC38, ZNF891, TRAPPC2, TLN1, TIGD1, GPR137C, CEP89, NOS1, PLA2G4C, MCF2L2, OTUD6A, ZBTB3, STRC, ZNF471,
RAB35, LCTL, PDE11A, SPIRE2, PTGR2, NPAP1, SNAPC5P1, CROCCP3, HERC2P5, INO80C, POU5F2, HERC2P8, NAMPTP2, NENFP3, NOP9, GLB1L3, SLC26A8, WFDC1, PATE4, PSPN, EHBP1L1, KDM5C, TMPRSS11BNL, PRRC2A, GTF2IP7,
USHBP1, PCBD2, IPO5P1, PAAF1, ZFP14, INPPL1, PCDHA9, TFAP4, INTU, MAS1, MEIOC, NMNAT1, ZNF554, ZNF385C, CEP78, PLEKHD1, TMEM78, HDGF, SEPTIN9, BNIP3P28, ANKLE1, ZNF273, FLII, ZNF470, CSTL1,
UBXN2A, PINLYP, FAAP24, ZNF667, SLC22A25, GFOD2, LASP1, APOOP1, FBXO15, HNRNPUL1, METTL6, FBXW10, NUGGC, PBX2, COX18, SDF4, SNRNP70, ERCC4, MPV17L, MSN, CPT1C, P2RX5-TAX1BP3, RAB1B, P4HB, SLC1A6,
OPRD1, NFE2L1, TERB1, SNX29P2, SLC25A45, LRRD1, DZANK1, PRKCSH, EIF4G1, EFCAB12, CCNB3P1, HTRA4, PPP6R1, FBXO48, LRRC59, ZNF519, ZNF500, LYRM4, SH2D6, RPS6KA5, ZNF8, FRMPD3, MANSC1, LDHAL6CP, RAB5C,
ZNF37CP, WDR1, SPRYD4, FAM228B, KCNG4, EYS, ARHGEF2, FAM120A, ASB3, ZNF850, ZBTB7B, SLC14A2, NKAP, RPL23AP42, IGFL4, ZNF568, CHAF1B, ZNF835, CSNK1G2, ABCA9, CHRNA7, GVQW1, FBXW12, DRC8, MDS2,
EIF4H, ZNF605, SLC2A11, CCDC30, HINFP, CNKSR3, RNF222, SMIM31, SLC52A1, MGAT4B, FGF13, PCDHB13, GABPB2, FAM9B, XKR5, ZNF320, SLC27A5, ZNF426, CATSPERB, ZNF419, ZNF562, ZNF286B, TLE5, ZNF396, OLA1P2
